Organism: Homo sapiens
Source: miEAA, GO Annotations indirect mature

microRNAs (367):
hsa-let-7a-5p, hsa-let-7b-5p, hsa-let-7c-5p, hsa-let-7d-5p, hsa-let-7e-5p, hsa-let-7f-5p, hsa-let-7g-5p, hsa-let-7i-5p, hsa-miR-106a-3p, hsa-miR-106a-5p, hsa-miR-106b-5p, hsa-miR-10a-5p, hsa-miR-10b-5p, hsa-miR-1182, hsa-miR-122-5p, hsa-miR-1224-3p, hsa-miR-1226-3p, hsa-miR-1228-3p, hsa-miR-1234-3p, hsa-miR-1236-3p, hsa-miR-1245a, hsa-miR-1257, hsa-miR-125a-3p, hsa-miR-125b-5p, hsa-miR-1267,
hsa-miR-1273h-5p, hsa-miR-1277-5p, hsa-miR-128-3p, hsa-miR-129-5p, hsa-miR-1295b-3p, hsa-miR-1304-3p, hsa-miR-130a-3p, hsa-miR-130b-3p, hsa-miR-130b-5p, hsa-miR-135b-3p, hsa-miR-139-5p, hsa-miR-149-5p, hsa-miR-150-5p, hsa-miR-155-5p, hsa-miR-16-2-3p, hsa-miR-16-5p, hsa-miR-17-5p, hsa-miR-1827, hsa-miR-186-3p, hsa-miR-18a-5p, hsa-miR-18b-5p, hsa-miR-190a-3p, hsa-miR-1911-5p, hsa-miR-192-5p, hsa-miR-193b-3p,
hsa-miR-195-3p, hsa-miR-196a-5p, hsa-miR-196b-5p, hsa-miR-200a-5p, hsa-miR-200b-5p, hsa-miR-203b-3p, hsa-miR-204-3p, hsa-miR-20a-5p, hsa-miR-20b-5p, hsa-miR-21-5p, hsa-miR-2116-5p, hsa-miR-215-5p, hsa-miR-216a-3p, hsa-miR-22-5p, hsa-miR-222-3p, hsa-miR-224-5p, hsa-miR-26b-5p, hsa-miR-27a-3p, hsa-miR-27b-3p, hsa-miR-29c-3p, hsa-miR-301a-3p, hsa-miR-301b-3p, hsa-miR-302a-3p, hsa-miR-302b-3p, hsa-miR-302b-5p,
hsa-miR-302c-3p, hsa-miR-302d-3p, hsa-miR-302d-5p, hsa-miR-302e, hsa-miR-30a-5p, hsa-miR-30b-3p, hsa-miR-30c-1-3p, hsa-miR-30c-2-3p, hsa-miR-3121-3p, hsa-miR-3125, hsa-miR-3127-3p, hsa-miR-3135b, hsa-miR-3148, hsa-miR-3151-5p, hsa-miR-3153, hsa-miR-3155a, hsa-miR-3155b, hsa-miR-3176, hsa-miR-3183, hsa-miR-320a-3p, hsa-miR-324-3p, hsa-miR-324-5p, hsa-miR-329-3p, hsa-miR-339-5p, hsa-miR-362-3p,
hsa-miR-3650, hsa-miR-3652, hsa-miR-3663-5p, hsa-miR-3665, hsa-miR-3666, hsa-miR-367-5p, hsa-miR-3672, hsa-miR-3680-3p, hsa-miR-3681-3p, hsa-miR-3689a-3p, hsa-miR-3689b-3p, hsa-miR-3689c, hsa-miR-3689d, hsa-miR-370-5p, hsa-miR-372-3p, hsa-miR-373-3p, hsa-miR-375-3p, hsa-miR-377-3p, hsa-miR-378a-5p, hsa-miR-3908, hsa-miR-3916, hsa-miR-3934-5p, hsa-miR-3941, hsa-miR-3942-5p, hsa-miR-410-3p,
hsa-miR-421, hsa-miR-423-3p, hsa-miR-4255, hsa-miR-4257, hsa-miR-4278, hsa-miR-4279, hsa-miR-4293, hsa-miR-4295, hsa-miR-4300, hsa-miR-4326, hsa-miR-4421, hsa-miR-4430, hsa-miR-4438, hsa-miR-4458, hsa-miR-4464, hsa-miR-4490, hsa-miR-4496, hsa-miR-4499, hsa-miR-4500, hsa-miR-4505, hsa-miR-450b-5p, hsa-miR-4514, hsa-miR-4517, hsa-miR-4524a-3p, hsa-miR-4524b-3p,
hsa-miR-454-3p, hsa-miR-4635, hsa-miR-4642, hsa-miR-4643, hsa-miR-4646-5p, hsa-miR-4649-3p, hsa-miR-466, hsa-miR-4667-3p, hsa-miR-4668-3p, hsa-miR-4668-5p, hsa-miR-4672, hsa-miR-4677-5p, hsa-miR-4680-5p, hsa-miR-4684-5p, hsa-miR-4692, hsa-miR-4695-3p, hsa-miR-4697-3p, hsa-miR-4703-5p, hsa-miR-4716-3p, hsa-miR-4716-5p, hsa-miR-4723-3p, hsa-miR-4731-5p, hsa-miR-4735-3p, hsa-miR-4747-3p, hsa-miR-4748,
hsa-miR-4753-3p, hsa-miR-4766-3p, hsa-miR-4768-5p, hsa-miR-4772-3p, hsa-miR-4777-5p, hsa-miR-4781-3p, hsa-miR-4789-3p, hsa-miR-4789-5p, hsa-miR-4803, hsa-miR-484, hsa-miR-486-3p, hsa-miR-495-3p, hsa-miR-497-3p, hsa-miR-5011-5p, hsa-miR-504-3p, hsa-miR-507, hsa-miR-5087, hsa-miR-5089-5p, hsa-miR-512-3p, hsa-miR-515-5p, hsa-miR-516a-3p, hsa-miR-516b-3p, hsa-miR-518d-5p, hsa-miR-518e-5p, hsa-miR-518f-5p,
hsa-miR-5193, hsa-miR-5195-5p, hsa-miR-519a-5p, hsa-miR-519b-5p, hsa-miR-519c-5p, hsa-miR-519d-3p, hsa-miR-519d-5p, hsa-miR-519e-5p, hsa-miR-520a-3p, hsa-miR-520b-3p, hsa-miR-520c-3p, hsa-miR-520c-5p, hsa-miR-520d-3p, hsa-miR-520e-3p, hsa-miR-520g-3p, hsa-miR-520g-5p, hsa-miR-520h, hsa-miR-522-5p, hsa-miR-523-5p, hsa-miR-526a-5p, hsa-miR-526b-3p, hsa-miR-544b, hsa-miR-548a-5p, hsa-miR-548aa, hsa-miR-548ab,
hsa-miR-548ac, hsa-miR-548ad-5p, hsa-miR-548ae-5p, hsa-miR-548ak, hsa-miR-548am-5p, hsa-miR-548ap-3p, hsa-miR-548ap-5p, hsa-miR-548aq-5p, hsa-miR-548ar-5p, hsa-miR-548as-5p, hsa-miR-548au-5p, hsa-miR-548ay-5p, hsa-miR-548az-5p, hsa-miR-548b-5p, hsa-miR-548bb-3p, hsa-miR-548bb-5p, hsa-miR-548c-5p, hsa-miR-548d-3p, hsa-miR-548d-5p, hsa-miR-548e-5p, hsa-miR-548h-3p, hsa-miR-548h-5p, hsa-miR-548i, hsa-miR-548j-5p, hsa-miR-548n,
hsa-miR-548o-5p, hsa-miR-548t-3p, hsa-miR-548t-5p, hsa-miR-548w, hsa-miR-548y, hsa-miR-548z, hsa-miR-549a-3p, hsa-miR-557, hsa-miR-5579-3p, hsa-miR-5580-3p, hsa-miR-5587-5p, hsa-miR-5589-3p, hsa-miR-5589-5p, hsa-miR-559, hsa-miR-5591-5p, hsa-miR-5680, hsa-miR-5688, hsa-miR-5690, hsa-miR-5695, hsa-miR-5699-3p, hsa-miR-574-5p, hsa-miR-5787, hsa-miR-580-5p, hsa-miR-582-3p, hsa-miR-590-5p,
hsa-miR-593-3p, hsa-miR-595, hsa-miR-603, hsa-miR-6073, hsa-miR-6083, hsa-miR-6090, hsa-miR-6131, hsa-miR-615-3p, hsa-miR-619-5p, hsa-miR-621, hsa-miR-624-5p, hsa-miR-625-5p, hsa-miR-640, hsa-miR-6506-5p, hsa-miR-652-3p, hsa-miR-653-3p, hsa-miR-655-5p, hsa-miR-657, hsa-miR-668-3p, hsa-miR-6721-5p, hsa-miR-6726-5p, hsa-miR-6732-3p, hsa-miR-6732-5p, hsa-miR-6733-5p, hsa-miR-6736-3p,
hsa-miR-6739-5p, hsa-miR-6756-3p, hsa-miR-6768-5p, hsa-miR-6769b-3p, hsa-miR-6778-3p, hsa-miR-6779-5p, hsa-miR-6780a-5p, hsa-miR-6787-3p, hsa-miR-6788-5p, hsa-miR-6790-3p, hsa-miR-6794-5p, hsa-miR-6795-5p, hsa-miR-6800-3p, hsa-miR-6801-5p, hsa-miR-6805-5p, hsa-miR-6808-5p, hsa-miR-6809-3p, hsa-miR-6812-3p, hsa-miR-6815-3p, hsa-miR-6818-3p, hsa-miR-6821-3p, hsa-miR-6827-5p, hsa-miR-6833-3p, hsa-miR-6843-3p, hsa-miR-6845-3p,
hsa-miR-6847-5p, hsa-miR-6848-3p, hsa-miR-6849-3p, hsa-miR-6859-5p, hsa-miR-6864-3p, hsa-miR-6867-5p, hsa-miR-6873-3p, hsa-miR-6882-5p, hsa-miR-6887-5p, hsa-miR-6890-3p, hsa-miR-6893-5p, hsa-miR-6895-3p, hsa-miR-7-1-3p, hsa-miR-7-2-3p, hsa-miR-7-5p, hsa-miR-7107-5p, hsa-miR-7109-3p, hsa-miR-7151-3p, hsa-miR-7158-3p, hsa-miR-7158-5p, hsa-miR-7162-5p, hsa-miR-758-3p, hsa-miR-764, hsa-miR-7977, hsa-miR-802,
hsa-miR-8055, hsa-miR-8062, hsa-miR-8068, hsa-miR-8079, hsa-miR-8485, hsa-miR-873-5p, hsa-miR-887-5p, hsa-miR-889-3p, hsa-miR-890, hsa-miR-892b, hsa-miR-920, hsa-miR-92a-2-5p, hsa-miR-93-5p, hsa-miR-935, hsa-miR-940, hsa-miR-95-5p, hsa-miR-98-5p

microRNA set: TIM23 mitochondrial import inner membrane translocase complex (GO:0005744)
